Organism: Homo sapiens
Source: Harmonizome dataset GO Cellular Component Annotations 2015
Set type: cellular component

Genes (52):
- BIRC7 (baculoviral IAP repeat containing 7)
- ZW10 (zw10 kinetochore protein)
- HDAC3 (histone deacetylase 3)
- NAIP (NLR family apoptosis inhibitory protein)
- KIF4A (kinesin family member 4A)
- KIF18B (kinesin family member 18B)
- ARL3 (ARF like GTPase 3)
- SKA3 (spindle and kinetochore associated complex subunit 3)
- KIF3B (kinesin family member 3B)
- NUMA1 (nuclear mitotic apparatus protein 1)
- AURKC (aurora kinase C)
- KIFAP3 (kinesin associated protein 3)
- CAPN6 (calpain 6)
- CSNK1D (casein kinase 1 delta)
- NLRC4 (NLR family CARD domain containing 4)
- PRC1 (protein regulator of cytokinesis 1)
- POLB (DNA polymerase beta)
- KLHL22 (kelch like family member 22)
- PARP4 (poly(ADP-ribose) polymerase family member 4)
- CLASP2 (cytoplasmic linker associated protein 2)
- PSRC1 (proline and serine rich coiled-coil 1)
- SKA2 (spindle and kinetochore associated complex subunit 2)
- XIAP (X-linked inhibitor of apoptosis)
- NEIL2 (nei like DNA glycosylase 2)
- BIRC8 (baculoviral IAP repeat containing 8)
- TBL1XR1 (TBL1X/Y related 1)
- CUL3 (cullin 3)
- NCOR1 (nuclear receptor corepressor 1)
- KNTC1 (kinetochore associated 1)
- CLASP1 (cytoplasmic linker associated protein 1)
- BIRC2 (baculoviral IAP repeat containing 2)
- TUBGCP3 (tubulin gamma complex component 3)
- PAFAH1B1 (platelet activating factor acetylhydrolase 1b regulatory subunit 1)
- KIF11 (kinesin family member 11)
- BIRC3 (baculoviral IAP repeat containing 3)
- MAP9 (microtubule associated protein 9)
- CDK1 (cyclin dependent kinase 1)
- CDC27 (cell division cycle 27)
- RAB11A (RAB11A, member RAS oncogene family)
- NUSAP1 (nucleolar and spindle associated protein 1)
- KIF3A (kinesin family member 3A)
- KIF18A (kinesin family member 18A)
- PLK1 (polo like kinase 1)
- TUBG1 (tubulin gamma 1)
- TUBG2 (tubulin gamma 2)
- KLHL21 (kelch like family member 21)
- SKA1 (spindle and kinetochore associated complex subunit 1)
- CDC16 (cell division cycle 16)
- AURKB (aurora kinase B)
- TBL1X (transducin beta like 1 X-linked)
- KIF2A (kinesin family member 2A)
- AURKA (aurora kinase A)

Gene list: spindle microtubule
Any microtubule that is part of a mitotic or meiotic spindle; anchored at one spindle pole. (Gene Ontology, GO_0005876)
Link: http://amigo.geneontology.org/amigo/term/GO:0005876
